HSC-3
Homo sapiens, Harmonizome dataset Sanger Dependency Map Cancer Cell Line Proteomics

cell line derived from Oral Cavity Carcinoma Tumour (Cell Model Passports, SIDM00589)

Link: https://cellmodelpassports.sanger.ac.uk/passports/SIDM00589
Set type: cell line
Association: gene-cell line associations by differential expression of genes across cell lines
Measurement: protein expression by mass spectrometry

Higher abundance (98):
RRP8, COL17A1, MRPS16, PWP1, PPHLN1, MRPS31, BRINP1, RAE1, EXOSC7, NUP98, MCC, ITGA6, RCL1, RRP15, RRS1, BMS1, DDX54, LEMD3, NUP133, TFAP2A, PABPN1, UFSP2, TAF13, SRGAP2, SLC29A1,
EFNB1, DDX50, NOP10, KRT14, C19orf53, C20orf204, PCNT, NEDE, THRAP3, HAUS6, C12orf43, RBM14, ITGB4, NEO1, TCOF1, ERC2, SACK1B, BANF1, NUMA1, GRSF1, ZFPL1, LOC105375357, MPHOSPH8, EXOSC5, NOP9,
NUP188, SON, PAK1IP1, NUP107, PLEKHG3, SART1, DRG1, GRAMD1C, LRRC1, TPR, DDX21, NAT10, MDC1, KRT5, GNG10, ZC3H14, HMGA2, HIGD2A, SNORA49, PHRF1, PELP1, ZCCHC8, BTBD8, OXA1L, NUP153,
EBNA1BP2, MYBBP1A, EIF2D, F3, INTS7, REXO4, NTHL1, LOC101929355, EXOSC9, PNN, RBM34, CLPB, SLC9A6, EGFR, FABP5P11, BRIX1, NOLC1, WDR18, RRP12, STX18, AHCTF1, CCDC81, GAR1

Lower abundance (97):
ASPM, BTN2A1, ARF5, IDH1, ZNF800, GTF3C5, TPMT, TTC4, ARHGEF7, SPDL1, CLEC2B, ATP11C, RBM12, UBE3A, FLII, DCTN4, PMVK, COG2, KCMF1, ATP6V0A2, CASP6, OSBP, RNF25, PUS7, BAIAP2L1,
WNK1, FERMT2, HERC2, ZFAND6, HESX1, IDE, RPAP3, PPP5C, PSMD6, GEMIN4, SNAPIN, TBC1D15, DNAJC2, SRPK1, FAM50A, CUL2, PPTC7, CUL3, TYW1, SYAP1, USP15, PIP5K1C, SEC24A, UAP1L1, TRMT1,
PRRC2C, ADI1, COPS6, COG8, PGP, ABCE1, SNX27, SCAF8, TRBV7-1, PEX6, OCRL, COPB2, ANP32E, LOC102724603, POLD3, CHURC1, HNRNPA1, DNM2, DCPS, PRKAG1, ZNF598, RRM2, COPG2, HSP90AB1, UBL7,
UIMC1, IST1, SNX9, UPF3B, GPS1, PPP6R3, NOTCH2, SNX18, IMPDH1, LUC7L2, MED21, RPS15, FEN1, CCDC88A, TAX1BP1, DACT3, DNAJB1, RBM33, AP3B1, SDR39U1, IRF3, REPS1
